GO term: extrinsic component of intraperoxisomal membrane
Species: Candida tropicalis MYA-3404
Database: Gene Ontology annotations
Description: The component of the intraperoxisomal membrane consisting of gene products and protein complexes that are loosely bound to one of its surfaces, but not integrated into the hydrophobic region.
Identifier: GO:0005780
Synonyms: extrinsic to intraperoxisomal membrane
Parent terms: is a extrinsic component of organelle membrane; part of peroxisomal membrane
Aspect: cellular component
Evidence codes: IEA electronic annotation

Genes annotated directly (1):
- CTRG_04019 (uncharacterized protein): located in, IEA
